# Gamma Islet Cell CL0002275

Organism: Homo sapiens
Source: Enrichr library Azimuth Cell Types 2021
Set type: marker genes of a cell type
Resource: https://azimuth.hubmapconsortium.org/

Genes (10):
AQP3, CARTPT, ETV1, GPC5-AS1, ID2, MEIS2, PPY, PPY2P, PRSS23, TUBB2A
